Cholangiocyte, Biliary tract, Primary liver cancer
Homo sapiens, CellMarker 2.0

Cell Ontology: CL:1000488
Papers: Application of patient-derived liver cancer cells for phenotypic characterization and therapeutic target identification. International journal of cancer 2019 (PMID 30485423)
Tissue: Biliary tract
Condition: Primary liver cancer

Marker genes (2):
- EPCAM (epithelial cell adhesion molecule): experiment (PMID 30485423)
- KRT19 (keratin 19): reported as CK19; experiment (PMID 30485423)
